# FYPO:0010100

Organism: Schizosaccharomyces pombe
Source: PomBase single-locus phenotype annotations

Genes whose perturbation gives this phenotype (1):
- rtc3 (SBDS family protein Rtc3): rtc3-K68E,H96A,R97E (amino_acid_mutation, Not assayed or wild type, Particle size and count assay) PMID:42129552; rtc3-G100-STOP (partial_amino_acid_deletion, Not assayed or wild type, Particle size and count assay) PMID:42129552; rtc3delta (deletion, Particle size and count assay) PMID:42129552

Identifier: FYPO:0010100
